Transcription factor: MEK1 (serine/threonine protein kinase MEK1)
Species: Saccharomyces cerevisiae
Database: TFLink, small- and large-scale evidence

Targets (8):
TRM13, PCK1, RSB1, DCP2, ARB1, PHM8, MDH2, MLS1
